Relations of Homo sapiens QSER1 in curated interaction databases, through Pathway Commons

QSER1 interacts with AAK1 (IntAct/BioGRID) [PMID 27173435]; AR (IntAct/BioGRID) [PMID 33640491]; ASF1A (BioGRID) [PMID 34079125]; B2M (IntAct) [PMID 28169297]; BAG1 (BioGRID) [PMID 33961781]; BAG2 (BioGRID) [PMID 33961781]; BCOR (IntAct/BioGRID) [PMID 27505670]; BMI1 (IntAct) [PMID 34316702]; BRD1 (IntAct/BioGRID) [PMID 27142060]; BRD2 (BioGRID) [PMID 35271311]; BRD4 (BioGRID) [PMID 32416067, 35987950]; CALM1 (BioGRID) [PMID 33961781]; CALM2 (BioGRID) [PMID 33961781]; CALM3 (BioGRID) [PMID 33961781]; CALML3 (BioGRID) [PMID 33961781]; CCDC88A (IntAct/BioGRID) [PMID 27173435]; CDC42 (BioGRID) [PMID 31871319]; COMMD8 (IntAct/BioGRID) [PMID 28514442, 33961781]; CPSF1 (BioGRID) [PMID 29395067]; DNAJB6 (BioGRID) [PMID 35271311]; EMSY (BioGRID) [PMID 26841866]; EN1 (IntAct/BioGRID) [PMID 35140242]; ERG (IntAct/BioGRID) [PMID 35140242]; ESR2 (BioGRID) [PMID 29509190]; EYA4 (IntAct/BioGRID) [PMID 27173435].
QSER1 interacts with F2RL1 (IntAct/BioGRID) [PMID 28298427]; FAM170A (IntAct/BioGRID) [PMID 26186194, 28514442, 33961781]; FBXO31 (IntAct/BioGRID) [PMID 26496610]; FBXO38 (BioGRID) [PMID 30804394]; FEV (IntAct/BioGRID) [PMID 35140242]; FHL2 (BioGRID) [PMID 33961781]; FHL3 (IntAct/BioGRID) [PMID 26186194, 28514442, 33961781]; FOXJ2 (IntAct/BioGRID) [PMID 25609649]; FOXP1 (IntAct/BioGRID) [PMID 25609649]; GATA2 (IntAct/BioGRID) [PMID 35140242]; GATAD1 (BioGRID) [PMID 26841866]; H2BC10 (BioGRID) [PMID 34079125]; H2BC21 (BioGRID) [PMID 35271311]; H2BC4 (BioGRID) [PMID 34079125]; H2BC6 (BioGRID) [PMID 34079125]; H2BC7 (BioGRID) [PMID 34079125]; H2BC8 (BioGRID) [PMID 34079125]; H3-3A (BioGRID) [PMID 36089195]; H3-3B (BioGRID) [PMID 36089195]; H3C1 (BioGRID) [PMID 36089195]; H3C10 (BioGRID) [PMID 36089195]; H3C11 (BioGRID) [PMID 36089195]; H3C12 (BioGRID) [PMID 36089195]; H3C2 (BioGRID) [PMID 36089195]; H3C3 (BioGRID) [PMID 36089195].
QSER1 interacts with H3C4 (BioGRID) [PMID 36089195]; H3C6 (BioGRID) [PMID 36089195]; H3C7 (BioGRID) [PMID 36089195]; H3C8 (BioGRID) [PMID 36089195]; H4C1 (BioGRID) [PMID 30804502]; H4C11 (BioGRID) [PMID 30804502]; H4C12 (BioGRID) [PMID 30804502]; H4C13 (BioGRID) [PMID 30804502]; H4C14 (BioGRID) [PMID 30804502]; H4C15 (BioGRID) [PMID 30804502]; H4C16 (BioGRID) [PMID 30804502]; H4C2 (BioGRID) [PMID 30804502]; H4C3 (BioGRID) [PMID 30804502]; H4C4 (BioGRID) [PMID 30804502]; H4C5 (BioGRID) [PMID 30804502]; H4C6 (BioGRID) [PMID 30804502]; H4C8 (BioGRID) [PMID 30804502]; H4C9 (BioGRID) [PMID 30804502]; HNF1B (IntAct/BioGRID) [PMID 35140242]; HNF4A (IntAct/BioGRID) [PMID 35140242]; HNRNPH2 (IntAct/BioGRID) [PMID 26496610]; HNRNPL (BioGRID) [PMID 28611215]; HSPA1A (BioGRID) [PMID 33961781]; HSPA1B (BioGRID) [PMID 33961781]; HSPA2 (BioGRID) [PMID 33961781].
QSER1 interacts with HSPA7 (BioGRID) [PMID 33961781]; HSPBP1 (IntAct/BioGRID) [PMID 28514442]; KLF15 (IntAct/BioGRID) [PMID 35140242]; KLF16 (IntAct/BioGRID) [PMID 35140242]; KLF5 (IntAct/BioGRID) [PMID 35140242]; KLF8 (IntAct/BioGRID) [PMID 35140242]; KRT78 (BioGRID) [PMID 33961781]; MAGEA10 (IntAct/BioGRID) [PMID 26186194, 26496610, 28514442, 33961781]; MEN1 (BioGRID) [PMID 23508102]; MKI67 (IntAct/BioGRID) [PMID 26949251]; NFIA (IntAct/BioGRID) [PMID 35140242]; NFIX (IntAct/BioGRID) [PMID 35140242]; NPAS1 (BioGRID) [PMID 33961781]; NUP35 (BioGRID) [PMID 32344865]; PAX5 (BioGRID) [PMID 25609649]; PAX6 (IntAct/BioGRID) [PMID 35140242]; PAX8 (IntAct/BioGRID) [PMID 35140242]; PAX9 (IntAct/BioGRID) [PMID 35140242]; PCGF1 (IntAct/BioGRID) [PMID 27505670]; PDLIM7 (IntAct/BioGRID) [PMID 26496610]; PHF12 (BioGRID) [PMID 26841866]; PLEC (IntAct/BioGRID) [PMID 27173435]; PSPC1 (BioGRID) [PMID 35271311]; RAC1 (BioGRID) [PMID 31871319]; RAC2 (BioGRID) [PMID 31871319].
QSER1 interacts with RC3H2 (BioGRID) [PMID 30209976]; RHOA (BioGRID) [PMID 31871319]; RHOC (BioGRID) [PMID 31871319]; RHOF (BioGRID) [PMID 31871319]; RNF169 (BioGRID) [PMID 35831314]; SEC24B (IntAct/BioGRID) [PMID 27173435]; SERPINE1 (BioGRID) [PMID 35831314]; SOX2 (IntAct/BioGRID) [PMID 23667531]; SOX5 (IntAct/BioGRID) [PMID 35140242]; SOX6 (IntAct/BioGRID) [PMID 35140242]; SP7 (IntAct/BioGRID) [PMID 35140242]; TBR1 (IntAct/BioGRID) [PMID 35140242]; TBXT (IntAct/BioGRID) [PMID 35140242]; TERF2IP (BioGRID) [PMID 34079125]; TGM1 (BioGRID) [PMID 33961781]; TIPARP (BioGRID) [PMID 35439318]; TLX1 (IntAct/BioGRID) [PMID 35140242]; TLX3 (IntAct/BioGRID) [PMID 35140242]; UBE2D2 (IntAct/BioGRID) [PMID 27173435]; VIRMA (BioGRID) [PMID 29507755].